Organism: Homo sapiens
Source: Enrichr library Rummagene transcription factors
Set type: gene sets mined from supplementary tables of open-access papers
Resource: https://rummagene.com/

Genes (47):
ACBD7, ATP2A3, BBOF1, CCDC14, CCDC159, CDK10, CEP41, DENND2D, DHRS4, DHRS4L1, DHRS4L2, DMKN, EXOC4, FADS3, FBF1, FCHSD1, GSN, LMCD1, MAPT, MAST4, NBN, OTUD6B, PADI2, PCLO, PDLIM7,
PLEK2, POT1, RTEL1, SLC27A3, SRGAP3, TCEAL3, TCEAL5, TEP1, TMEM229B, TRAPPC14, WSB1, ZBED6, ZNF117, ZNF490, ZNF595, ZNF708, ZNF716, ZNF718, ZNF726, ZNF728, ZNF732, ZNF90

Gene set: PMC10337103-13046 2023 2747 MOESM2 ESM.pdf-12-BHLHE40 BHLHE40
Study: PMC10337103
